# hsa-miR-26b-5p

Organism: Homo sapiens
Source: ENCORI (starBase), predicted sites supported by Argonaute CLIP-seq

Targets (1731):
RCBTB1, VGLL3, STAT3, RNF19A, ETV1, EDEM1, C18orf54, PRKCB, YOD1, EIF5, TIMM17A, SMARCC1, TAF9B, SSH2, ERCC6, BMPR2, IGF1, GGA3, RCN2, PKP4, ERO1B, HELZ, RAB3IP, COA1, ID3,
FGFR1OP2, ZSWIM6, NEXMIF, GMDS, EPHA2, BRF1, TBCC, ZBTB18, STK39, EPSTI1, PDS5A, FERMT2, ACTR2, ENPP4, HSPA4L, ANK2, MTUS1, CYP2S1, CALD1, CMIP, GLDN, SREBF2, TAOK1, MLLT10, MON2,
OTUD7B, SRD5A1, LARP4B, HOXA5, ZCCHC3, ZNF91, CALM1, MAP4K4, PIM3, FANCF, KCMF1, ADAM9, NTAQ1, EDEM3, TMEM106B, CNOT4, DHX36, GDA, CDKN1C, INTS2, ALS2, TMEM33, NT5E, TARDBP, MTPN,
MLF2, PI4K2B, SLC1A1, GPM6B, MAP3K9, LHFPL2, SF3A1, SH3RF1, EPB41L2, POFUT1, TBC1D13, SLC39A14, NABP1, PYGL, CEP170, SCML2, ATM, CCPG1, SELENOT, FRMD4B, DNAJB4, B3GNT5, DTX3L, NRIP1, STX6,
PLCB1, VCPIP1, PHACTR2, FBXL3, TFRC, ERBB3, ZFC3H1, SCAF11, NUS1, AL358472.7, SLC22A23, DHCR24, AGPAT3, FAT1, OXNAD1, TFAM, SLC23A2, EIF1AX, ATRNL1, CANT1, LMO4, SLC6A1, NT5DC3, HTR2A, IGFBP1,
RTN3, KLHL5, ZNF33A, TMEM50B, CCND2, SAR1B, PDHX, SPRYD7, SLC7A11, PHF23, PHLDA1, SHH, NEMP1, KPNA6, NACC1, MRTFB, SEM1, CANX, SLC36A4, SEC24B, B4GALT1, MED6, FOSL2, CAPRIN1, IGFBP3,
CIPC, MET, MED13L, EXOC5, CCNL2, SFT2D1, PTPRJ, DNAAF9, PTEN, WWC2, KLHL24, ANKRD50, CASZ1, NICN1, CWC25, SMAD5, CDK12, DGCR2, POLE3, FIGN, PLPP6, PIP4P2, TMEM161B, TMEM87B, CDK13,
ZNF502, ATPAF1, LPAR3, PPP2R5A, PNISR, CLTC, RAB11FIP1, C6orf120, ENC1, DOCK5, CSRNP2, DNM1, CPSF6, GDI2, MINPP1, GOLGA3, IRS2, AC092329.3, ARK2N, WDCP, TMEM65, CECR2, INTS6L, RNF138, STK4,
CDKN3, EPC1, GNA13, TMEM164, ROCK1, STAU2, SULF1, E2F7, P3H4, ZMYM4, BCAT1, TRIM59, ZFHX4, SREK1IP1, HNRNPU, AL096711.2, TGFB2, CCDC43, PCGF3, MYH10, NIPAL3, USF3, TMED7-TICAM2, TVP23C-CDRT4, GMEB1,
CKAP4, SMNDC1, SFPQ, C5orf22, SLC35F5, SLC7A5, RALYL, CHAC1, ATAD2, ADRB2, THRAP3, FZD6, CHP1, GREB1, ZNF680, UBE2J1, TPD52, NFAT5, SH3GLB1, DDHD2, E2F3, NXPE3, SELENOF, STRBP, YTHDC2,
IL13RA1, THAP5, GRPEL1, VASH1, HERPUD2, AC012184.2, HOXA9, USP9X, TSLIG3B, TNRC6C, LYRM7, ZNF124, ERLIN1, MACIR, ZNF326, RC3H2, ALDH1A1, LYPD1, PGM2L1, KLF11, GCNT3, WDR12, H3-3B, ASAP1, PPM1B,
FCF1, PRKAG2, COX20, DNAAF10, ZNF724, AKIRIN1, TPRG1L, EFR3A, FGF2, BAG4, DFFA, MGA, HMGN1, JPT1, TRIM33, TCF4, EHF, MEX3B, RSF1, TRAK2, CTDSPL, PRR5L, BLTP3A, EIF1B, XPR1,
PDE12, CAP1, HIPK2, MDM2, AFF3, PRPF39, CAMSAP1, BABAM2, MMP15, RIDA, PTPN4, CPSF7, NSMCE3, HDAC4, SNX3, MRPL42, DENND5B, PDHB, MTARC1, GREB1L, SEMA7A, CDC6, TNFRSF12A, TBL1XR1, NECAB1,
KCNQ4, ENG, CDK5R1, CEP55, YIPF4, UBE2G2, DDIT4, LONP2, RPP14, SYT4, CTSB, ZNF37A, CDC14A, RNASEH2C, MIMS1, KDM6A, TRPC1, PACSIN3, PLPPR4, MCFD2, ZNF12, DICER1, LIFR, RNF213, LNX2,
EFCAB14, CKS2, CDCA7L, SFRP1, PURA, ARHGAP12, ZFP36L1, PRXL2A, NUDT16, DDX19B, LIMS1, GMFB, NLK, TRIB2, RSRC2, ZYG11B, NAA25, MEX3C, USP10, KCNE4, CCN2, ARL1, ZBTB16, TAF1, TRAPPC13,
GFPT1, CPEB4, KCNK1, SAPCD2, ATAD2B, NDFIP2, SLC39A10, GALNT3, FNBP1L, NSD3, EPAS1, RELCH, DOCK9, EPM2AIP1, ITGB1, TNRC6A, SH3PXD2B, LAMB3, ZNF254, HAS2, AHCTF1, YWHAG, BNIP2, RAB21, SLC7A1,
TLK2, SESN3, MIER3, IPO7, BRCA1, FAM53C, ENPP5, ATP11C, WDR47, PRKAG1, FAM107B, HOOK3, PRLR, STYX, RANBP9, CCDC117, NEK6, SUPT7L, MTAP, RCN1, SLC25A37, HELLS, PRDX6, AVL9, ARID1A,
SKAP2, EEF2, HS3ST3B1, ERO1A, MAP2, SEC22C, CORO1C, NOB1, HEATR5A, ZBTB11, ATP1A2, ZFP36L2, TOMM20, A2M, AL365205.1, DCBLD2, AC019117.1, ANKRD10, MTDH, DGKH, BNIP1, AK3, PGAP6, THUMPD3, LARP4,
CREBL2, ECPAS, ESRP1, ZNF805, EIF3A, SOX4, CDK8, IARS1, ATG12, MTTP, DYNC1I1, OSBPL8, TTK, CDC42, CDH2, RAP2C, TBCCD1, EDIL3, SUZ12, GNPNAT1, PPFIA1, PPP2R1B, S1PR2, AAK1, CELF2,
SLC16A6, DDX3X, RICTOR, AL049629.2, BLOC1S2, PAQR8, RUFY2, REEP4, MYT1L, DOCK4, AKR7A2, ERAP1, SRP19, KLHDC10, GPAM, MTMR12, PSMD7, FBXO11, PRNP, VHL, FBXO45, TANC1, FAM120A, RESF1, ACSL1,
HS2ST1, WDR3, CARM1, RLF, MIGA1, SYNCRIP, IRF1, INSIG1, PATZ1, UTRN, KIAA2013, RAI14, PLXND1, VOPP1, ZIC5, VDAC1, EPS15, HNRNPC, TRAM1, MTMR1, FHL2, DDX3Y, ADARB1, FXYD3, SERP1,
GNB1, ZYG11A, PRDX1, SRPK1, GALNT1, TMC5, FAM222B, RNMT, C2CD5, SDE2, ARFGEF1, UBXN7, SMAD4, PIK3AP1, VGLL4, AKAP11, IDS, CALU, SHFL, AC093884.1, ILF3, ADAT1, FOXK2, TICAM2, SH3D19,
DCTN4, TRIM65, MYORG, KIAA0232, NAA15, RETREG2, TXNDC12, MOB1B, SMC2, PROX1, MGAT4A, AL353671.1, MAZ, AL358113.1, CDC23, OLA1, TAF2, PLAG1, CMPK1, SRSF2, GPR137B, TJP2, CELF1, NAF1, BTG3,
METAP2, AC005702.1, C3orf52, ITPR1, DCAF12, PPP3CB, SPATA2, GRSF1, SLC35B4, RHOU, PDIA6, LEPROTL1, CYRIB, TNFRSF11B, MAPK1IP1L, LAP3, ARPP21, CLDN1, TMEM263, DLG5, ZNF44, USP3, SEL1L, ZBTB33, LOXL2,
PTK2, RB1, ITPRID2, SLC44A2, SEPTIN11, CCDC186, HP1BP3, ANKS1A, TMEM86A, NUAK2, AKAP13, OTUD6B, MAGOHB, DNAJB6, ZNF317, DUSP3, MDN1, PISD, NUDT19, STX3, GBP3, BYSL, ELAVL2, SREK1, UBE4B,
MAN2A1, CAMSAP2, ARL5B, PDIK1L, PINX1, REG1B, RTN1, CPLX2, SLTM, HIPK1, TCF12, KLHL13, TMEM135, UBR7, ZNF217, YTHDF3, CEP97, KIF3A, RABL3, MIER1, PTP4A2, KLHL42, AC118553.2, SLC12A2, TET2,
SLC30A4, KLHL8, SLC4A7, CDC42EP3, BOD1, CHD2, TRIB1, PDE4B, SPOCK2, GASK1B, SERINC1, EP400, KPNA1, PPP1R3D, UBE4A, TOB2, MTA1, MSL1, GNB4, MTMR4, ZEB2, PAPOLA, API5, PKD2, ZNF200,
BFAR, SALL1, SENP5, GLCE, SUSD6, PPIF, EFTUD2, ZDHHC2, PPP3R1, UBXN4, GOLGB1, AC005520.1, PTPN11, IREB2, CEP350, ZFX, KLF5, S100PBP, RYK, ZNF714, FNIP2, SCYL2, MAML1, ATE1, USB1,
SBNO1, ARID2, ZMAT3, ZFHX3, CHD5, TASOR, CELSR1, ARSJ, TET3, URM1, RHOQ, KLHL3, SLC19A2, UQCRB, LMBRD2, MLEC, SLC38A2, TMEM268, MYO9A, ZCCHC2, PRKAA1, RMDN3, PYGO1, UBALD2, SYNGR2,
HTD2, CCDC6, ACADM, SEPTIN10, LPCAT3, TNFRSF10D, ICMT, KIF5C, GTF3C2, TMEM39A, PALLD, PRKAA2, ANGEL1, MTF2, PLEKHF2, LDLR, ANKRD17, PIK3R3, MAT2A, ZNF462, TMPPE, TSPYL4, TNKS2, SIK1, PPP6C,
FEM1C, CRADD, FAM3C, TXNL1, UBR3, SOCS2, TSPAN5, KPNB1, NRAS, MED29, GPR161, MSMO1, SLC35E2B, DST, MIB1, MMP14, REEP3, IQGAP1, ABCA1, TET1, TXLNG, KAZN, MMP16, SAMD8, SLC44A1,
CDV3, SEC16A, HNRNPA0, FEN1, BCL7B, SOCS5, PDXK, CLNS1A, DEGS1, ZNF273, CRAMP1, GOLM1, NFYB, WAPL, MAD2L1, RDH14, KPNA3, ONECUT2, PON2, PNRC1, ITGA5, EREG, ITGA4, MKRN1, ZFYVE16,
ESR1, FKTN, HUWE1, ADAM12, SSR3, MPEG1, PURB, EPC2, DCAF8, RAB31, PMAIP1, IRF2BP2, UBR4, LSM11, GAN, HECA, TMEM170B, SWAP70, TRAPPC2B, ADAMTS5, AP1S3, LMAN1, ZNF704, PRKCD, AL031708.1,
CTSL, STARD4, SPTBN1, PTDSS1, FBXO10, SH3PXD2A, ACP1, ANKRD49, RPGR, SNX9, SH3BP4, PTER, CDRT4, ARPC2, EAF1, EFEMP1, HECTD1, DSC2, COL4A1, PLEKHB2, UCK2, NAB1, MCC, TMEM254, RPS6KB1,
ALCAM, ETS1, CCDC28A, ITGA11, PTPMT1, TACC2, BEX3, HSPA13, CLIC5, ZNF664, TOB1, MOSPD2, SLC35G1, ZFP91, EPHB2, CEBPG, CACNA2D1, SPTLC2, PRDX3, TGIF2-RAB5IF, DEPDC1B, GATA4, COMMD8, RNF34, WDR26,
TXNRD1, TRAPPC2, NSD2, TMEM64, ZBTB24, BTG1, BCLAF1, PUDP, TM4SF18, NUP58, EEIG1, FBXL19, CDH11, MACF1, RHOB, KITLG, COX5A, FMNL2, IBTK, GRPEL2, PNRC2, LRP12, ATL3, STAT1, CEMIP2,
ARHGAP21, LRATD1, ZNF138, TIMCC, ADAM10, KIFBP, PIKFYVE, DPYSL2, BSDC1, STX17, AC132217.2, GRHL3, UBTD2, SET, MICAL3, HSPA9, STMN1, OAS2, OSBPL2, ZNF426, RUFY3, NEMF, C9orf40, TMEM168, ITGA6,
INPP5B, CREBBP, MED13, PHF20L1, CEP85L, NUAK1, AC244197.3, SNN, TSPAN9, TAF5, TSC1, HAUS8, ELF4, CHD6, EIF4E, LPGAT1, LEMD2, CHD1, RPS6KC1, CYFIP1, PPP4R3A, CHFR, DDX17, SOAT1, DDX19A,
ZNF845, AL445685.3, UQCRFS1, EIF2AK2, CD164, KBTBD8, CHERP, ZNF100, PCDH18, GPD2, AC020907.6, LANCL1, TMEM9, MRPL35, KLF4, FUBP1, JAG1, FOXJ3, ADCY6, BARD1, ZFP14, PPFIBP1, RHOBTB3, ECHDC2, GINM1,
UBE2D1, VANGL2, ACTB, POLR3H, TMBIM1, RUBCN, NUCKS1, ARHGAP17, PATL1, FAM217B, BMAL2, CTDSP2, PCNA, CHST2, PGRMC2, IAH1, CKAP2, MTR, ACBD5, RNF6, ATG16L1, UBE2W, SLC30A7, SNX5, TNFRSF10B,
SLC7A6, DNASE2, NDST1, MSRB2, TOP2A, LPP, DDX55, EP300, NAT9, ZMPSTE24, PIAS1, KCTD12, TMEM245, LSM12, COL1A2, KHNYN, NPTXR, POU2F1, UBE2H, PHF21A, MMS22L, WDR37, CENPC, SPRING1, MRAS,
ATF1, NUFIP2, PDLIM5, MKRN3, SYNJ2BP, MFHAS1, HHEX, SUGP2, CA2, DHFR, CPED1, PINK1, GRB10, AHNAK, SGCB, NAP1L5, MRPS6, MPRIP, PKNOX1, SNX27, SRSF11, ZNF136, UFM1, LTBP1, LGR4,
QKI, GALNT10, LRCH1, CDK6, FAM8A1, LASP1, GSR, DRAM1, GLS, MAT2B, FN1, CERS6, GNG11, RFK, SCAMP3, POSTN, TSPAN7, CDR2L, APOLD1, PRKCSH, COL19A1, POM121, MYPOP, C1orf115, NF1,
EGR1, DUSP12, SRGAP1, FBLN2, UBN2, PFKFB4, TNS1, PPP1R12A, HNRNPUL1, TLK1, FRS2, CTSZ, IL24, RAP1B, HECTD2, ZNF710, FNDC3B, PAK1, CARMIL1, RETREG3, SC5D, PRTG, NUMBL, CD47, PALS1,
NAA30, IDI1, MEGF9, LNPEP, MDM4, MAP3K8, GAPVD1, SIRPA, TUBGCP5, WNK1, RRM2B, ACVR2B, CSTF2, EHD3, KLHL2, GOSR2, WIPF2, HMGA1, MKLN1, PPTC7, SOX5, PELI2, MXRA7, TLR4, ADIPOR1,
IGF1R, PTPN3, DCUN1D4, ATP9A, VLDLR, RBM26, DPH2, PARP14, SPATS2, YTHDF2, CREBRF, ZNF618, MEX3A, ITGA3, KMT2D, PLEKHA3, ZNF638, RAB11A, RASSF3, OSGIN2, HSPA8, KLHL20, MESD, TENT5C, DZIP3,
NUP210, ATRX, USP37, ABI2, MAPRE2, KCNAB1, VMA21, DNMBP, FAF2, FRAT2, CCNJL, AP001931.2, ADNP2, GCC2, TNKS, PWWP2A, SARNP, ANKRD52, POM121C, OCIAD1, DNAJA2, PEX13, CSRP1, ZNF410, YME1L1,
TAB3, SKI, PTPN13, FAM171B, CPEB2, CXADR, FBXO28, HMG20A, CFD, RAB5A, CRIM1, ACSL3, DCAF10, NIN, PPP1R15B, CAPZA1, ELL2, CH25H, INHBB, ADIPOR2, GIMAP8, SERTAD2, PPIL3, CACNB4, GATM,
ACER3, BAX, BCL11A, VCP, AC106886.5, RFWD3, OTUD4, GDE1, MARK1, PTBP3, UBE2QL1, ZNF451, COA7, PAK2, ARHGEF12, STXBP1, ALDH5A1, GRK3, KPNA2, C2CD2L, MFAP3, PRKACB, ZDHHC18, MCL1, RBM24,
SRCAP, NCLN, MAP1B, LYRM2, CDC42SE2, ZNF92, SLC2A3, ZBTB20, EIF2AK3, RPS6KA6, PAX6, MKNK2, DERL2, RIGI, GFOD1, G6PD, RANBP6, RNGTT, ARPP19, ATP6V1A, BHMT2, WASF1, ETF1, TRAPPC4, MOB1A,
FBXL18, TNFRSF21, DARS2, SMG1, CD59, UTP25, TRIM24, DPP8, ABL2, TOP1, LOX, WEE1, KRAS, CYSTM1, ATG2B, NIPA1, JAK1, MED28, BICRAL, ITPRIP, FHIP1A, KMT2C, STX11, COL4A5, ASCC3,
BAZ2B, BMP2K, ERGIC1, PIK3C3, PNO1, AKAP5, ADGRF5, ANKIB1, LUM, CLDND1, AP2B1, G3BP2, LCOR, ACSL4, TADA2B, MREG, COX7A2L, SLC5A3, THRA, NFIB, ZKSCAN1, TBL2, POLR3G, HTATIP2, BEND4,
UHRF2, CLDN3, GAB1, CHORDC1, SP3, PDE7A, TAB2, NUP62, SENP7, BIRC6, RCOR1, TP53INP1, GGCT, TCAF1, TRIR, PSME4, JOSD1, DNAL1, SNX16, PREPL, CD93, MRPS25, CSNK2A1, EHD1, RALGDS,
CAMK2D, ARL6IP6, PRR11, MAB21L1, UACA, GTF2A1, YWHAE, GPX8, PIK3C2A, CHAF1A, DSTYK, TPD52L1, DCAF16, NAPB, USP48, SRSF6, SZRD1, KLHL15, RABGAP1, SELENOI, ARL4A, DDX6, SLC71A1, RERE, FLRT2,
RBM12, TRIM71, TXNDC15, CTNND1, TFG, MTX2, NACC2, PTGES, GET1, FBXW7, KLF9, SACS, KCNJ2, C2CD2, GTPBP8, SLC25A36, PAN3, MYO9B, KIAA0408, NLGN2, GFM1, ARF1, ZCCHC24, NTN4, BCL6,
TOMM6, EID2, ARID3A, PPP1CB, TFAP2A, PDE10A, LMBR1, AP3D1, DDX20, PPP4R1, SLC38A1, EZR, C19orf12, FBXW2, SLC2A13, PLIN2, GNPTAB, ARF6, GABRB3, AGPAT5, NCR3LG1, TMEM9B, SEMA6D, TPP1, KLF10,
WNT5A, PPP2R5C, CNIH1, RNASEH1, PSD3, CBFA2T2, NRP2, ATXN3, JUN, ZBTB45, HOMER1, P2RY1, RIMOC1, CYP2U1, CHIC1, PIM1, PHAF1, CD200, IPO9, ABAT, CCDC14, BZW1, COPS2, OGT, TXLNA,
HDDC3, HECTD3, RAB10, SERBP1, DAB2, AC104452.1, CDIPT, SMIM43, UBE2K, TCF7L2, ARL6IP1, OSBPL11, RAD18, DPY19L1, PACC1, ADAM19, IGF2, DCTN5, FHIP2A, ATXN2L, DAG1, IRF4, ULK1, SFXN1, ANKRD11,
NR1D2, TAF13, RASEF, EYA3, NID1, PFN2, CAPZA2, CARNMT1, TMC7, MINDY2, MAP3K20, COL12A1, NEDD4L, SIRAL2, TMEM50A, SUPT16H, CDS1, DNAJB5, ENDOD1, ATF2, TMED7, GSE1, COA6, BRWD1, HNRNPA2B1,
TUB, COL4A2, ARPC3, DIMT1, C8orf33, THAP1, TRIM37, DCP2, ZBTB10, EDRF1, CPEB3, GRK2, FADS2, GPALPP1, AP001273.2, MRPL57, SOX7, USP33, ADGRL1, ABCE1, B3GNT2, OAZ1, AC108488.2, RSPRY1, PLOD2,
RIOK3, BHLHE40, SFT2D3, BID, NHSL1, REST, DMTF1, ZNHIT6, NAMPT, ADM, ARHGAP31, RO60, SHCBP1, RAPGEF2, RTF1, TMTC3, ARL5A, WDR43, GK5, CPD, MEF2C, AL135905.2, HMGA2, PAWR, ACAP2,
APP, PDCD10, GLUL, CSDE1, ITGAV, NUP153, RAB18, ITSN2, COXFA4, CREBZF, RPS6KA2, ZNF721, WDFY3, ZBTB41, BBX, RBM12B, SCD, TANK, HECTD4, PEDS1, TAX1BP1, ZNF708, KATNBL1, RAB5IF, TMEM178B,
DCBLD1, CEP290, MRPL44, METAP1, TMEM184B, XPO4, THRB, CDH13, TRAF3, ZNF106, HGF, PRKAB2, RNF141, OTUD1, DDX47, TEX261, TRPS1, CD2AP, SEMA4D, VKORC1L1, LIN28B, HSP90AA1, SPAG9, FAR1, NEBL,
CDC37L1, CDK2AP1, YWHAB, CLASP2, SKP2, C5orf24, ZNF592, PSAT1, POLK, N4BP1, ITGB8, ASB3, PAFAH1B1, USP53, CYB5B, CCSER2, LARP1, EID1, CCNJ, B3GALNT1, TMED5, SGTA, BTBD7, MATR3, ZBTB38,
CFL2, EMC10, TMCC1, TNRC6B, KLHL28, OTUD3, BNIP3L, RAP1A, TPM4, SLC39A6, SLC2A14, NIP7, ETNK1, EIF2S1, LAMTOR3, ITFG1, ABCC2, FAM199X, CRY2, NCEH1, ELOVL4, ATP8B1, ORC6, SLC39A1, BEND7,
TMEM237, GCLC, ULK2, MED17, PTP4A1, MMD, SBDS, SHTN1, AMOTL2, DTD2, C1S, IL6ST, H3-5, ABLIM3, ZDHHC6, SLBP, CCNE1, TMED10, DCAF7, LETMD1, CYP20A1, ZNF516, OAF, RPRD1A, WASHC4,
ZDHHC7, RBM47, KIF3B, B3GALNT2, EIF4G2, PNPLA6, ARHGAP29, MAP3K7, AKT1, PMP2, IPPK, TRIM14, SLC6A15, ADAM17, MPHOSPH6, PLOD1, CDC27, PCK1, TMEM248, WWTR1, CTH, STOM, SLC45A4, APPL1, CASTOR2,
NECAP1, PHTF2, RGS4, RND3, ZNF207, ZNF430, RAC1, GDAP1, AGFG1, RBPJ, GABRG2, CCNY, UBE2G1, ZNF652, ABHD2, MYD88, TNPO1, EPB41L3, PHF6, RAD23B, HS6ST2, NNT, NRARP, SIM1, SLC6A6,
MRPL19, AHR, CHSY1, MNX1, TGIF2, SSX2IP, PATJ, CDC50A, DENND1B, ZDHHC20, PJA2, CNOT12, SPCS3, GSK3B, SELENOP, BPNT2, SMARCA5, SMAD1, MYLIP, SRSF3, FLVCR1, ICE1, SATB1, BAG3, SMARCAD1,
HOXD1, TUG1, PIGU, JARID2, FNIP1, GRIN2A
